# cellular response to amino acid starvation

Organism: Rattus norvegicus
Source: Gene Ontology annotations
Aspect: biological process
Evidence codes: IBA biological aspect of ancestor; IDA direct assay; IEA electronic annotation; IEP expression pattern; ISO sequence orthology; ISS sequence or structural similarity

Any process that results in a change in state or activity of a cell (in terms of movement, secretion, enzyme production, gene expression, etc.) as a result of deprivation of amino acids.

Genes annotated directly (11):
- Rnf152 (ring finger protein 152): involved in, ISS; IBA; IEA; ISO
- Trim32 (tripartite motif-containing 32): involved in, IBA
- Hnrnpl (heterogeneous nuclear ribonucleoprotein L): involved in, IDA PMID:19273590
- Ucp2 (uncoupling protein 2): involved in, IEP PMID:18692019
- Rragd (Ras-related GTP binding D): involved in, IEA
- Fblim1 (filamin binding LIM protein 1): involved in, IDA PMID:19273590
- Slc38a2 (solute carrier family 38, member 2): involved in, IEP PMID:11311116
- Rpl17 (ribosomal protein L17): involved in, IEP PMID:8144559
- Rps25 (ribosomal protein s25): involved in, IEP PMID:8144559
- Map1lc3a (microtubule-associated protein 1 light chain 3 alpha): involved in, IEP PMID:22835012
- Becn1 (beclin 1): involved in, IEP PMID:22835012

Genes annotated directly: involved in, IEA; ISO (12):
Atf3, Castor1, Cdkn1a, Gpr155, Nprl3, Prkd1, Rragc, Seh1l, Sesn1, Sesn2, Szt2, Tfeb

Genes annotated directly: involved in, IBA; ISO (4):
Kics2, Eif2ak4, Wdr24, Nprl2

Genes annotated directly: involved in, ISO (15):
Eif2ak2 Rragb Lars1 Sesn3 Prkch Mapk8 Kptn Mapk1 Itfg2 Sh3glb1 Mapk3 Fas Ulk1 Map3k5 Samtor

Genes annotated directly: involved in, IBA; IEA; ISO (4):
Depdc5 Gcn1 Mios Wdr59

Genes annotated directly: involved in, ISS; ISO (4):
- Atxn3 (ataxin 3)
- Impact (impact RWD domain protein)
- Mtor (mechanistic target of rapamycin kinase)
- Rraga (Ras-related GTP binding A)

Genes annotated directly: involved in, ISS; IEA; ISO (4):
- Atf4 (activating transcription factor 4)
- Eif2ak3 (eukaryotic translation initiation factor 2 alpha kinase 3)
- Eif2s1 (eukaryotic translation initiation factor 2 subunit alpha)
- Flcn (folliculin)

Further genes annotated to more specific terms (4):
- Atf2 (activating transcription factor 2)
- Rnf167 (ring finger protein 167)
- Sar1a (secretion associated, Ras related GTPase 1A)
- Sar1b (secretion associated, Ras related GTPase 1B)

Identifier: GO:0034198
Parent terms: is a cellular response to starvation; is a response to amino acid starvation
Child terms with annotated genes: cellular response to leucine starvation (10)
